Relations of Homo sapiens TRIM32 in curated interaction databases, through Pathway Commons

TRIM32 interacts with ABHD14A (BioGRID) [PMID 33961781]; ABI2 (IntAct/BioGRID/HPRD) [PMID 18632609, 25416956, 25910212, 28514442, 29892012, 31515488 and 2 more]; AKTIP (IntAct/BioGRID) [PMID 23414517, 26186194, 28514442, 33961781]; AMBRA1 (BioGRID) [PMID 31123703]; APC (BioGRID) [PMID 29045831]; AR (BioGRID) [PMID 32814769]; ARAF (BioGRID) [PMID 34017080]; ARMC5 (BioGRID) [PMID 35687106]; ATG7 (BioGRID) [PMID 33961781]; ATXN1 (IntAct/BioGRID/HPRD) [PMID 16713569, 32814053]; B4GALT2 (BioGRID) [PMID 33961781]; BAG2 (BioGRID) [PMID 33961781]; BCL2L1 (BioGRID) [PMID 33691199]; BCL2L2 (BioGRID) [PMID 33691199]; BCL2L2-PABPN1 (BioGRID) [PMID 33691199]; BIRC2 (BioGRID) [PMID 21628460]; BIRC3 (BioGRID) [PMID 21628460]; BNIP1 (BioGRID) [PMID 33961781]; BTG3 (IntAct) [PMID 35914814]; BTRC (BioGRID) [PMID 36199071]; C9orf163 (BioGRID) [PMID 33961781]; C9orf78 (BioGRID) [PMID 35241646]; CALCOCO2 (BioGRID) [PMID 33545068]; CASS4 (IntAct) [PMID 31413325]; CCNF (BioGRID) [PMID 36114006].
TRIM32 interacts with CEP250 (BioGRID) [PMID 23443559]; CFTR (IntAct) [PMID 26618866, 35156780]; CHMP4B (BioGRID) [PMID 31586073]; CIB2 (BioGRID) [PMID 33961781]; CLIP4 (IntAct/BioGRID) [PMID 25416956, 32296183]; CRTAC1 (BioGRID) [PMID 33961781]; CRYBB3 (BioGRID) [PMID 33961781]; CRYL1 (IntAct/BioGRID) [PMID 28514442, 33961781]; CTAG1A (BioGRID) [PMID 33961781]; CTAG1B (BioGRID) [PMID 33961781]; CUL3 (BioGRID) [PMID 25011449, 35563538]; D2HGDH (BioGRID) [PMID 33961781]; DERL1 (IntAct/BioGRID) [PMID 32296183]; DNAJC7 (IntAct/BioGRID) [PMID 26496610]; DTNBP1 (IntAct/BioGRID) [PMID 19349376, 26186194, 28514442, 33961781]; DUSP16 (BioGRID) [PMID 33961781]; ECT2 (BioGRID) [PMID 31586073]; ENTREP1 (IntAct/BioGRID) [PMID 26186194, 34927784]; ENTREP3 (IntAct/BioGRID) [PMID 28514442]; EPN3 (BioGRID) [PMID 26186194]; ERGIC3 (IntAct/BioGRID) [PMID 32296183]; ESR1 (IntAct/BioGRID) [PMID 31527615]; EXOC1 (IntAct/BioGRID) [PMID 27173435, 28514442, 33961781]; EXOC3 (IntAct/BioGRID) [PMID 27173435]; EYA4 (BioGRID) [PMID 28675297].
TRIM32 interacts with FADS6 (IntAct/BioGRID) [PMID 32296183]; FBXW11 (BioGRID) [PMID 25515538]; FBXW5 (BioGRID) [PMID 33961781]; GABARAP (BioGRID) [PMID 31685529]; GABARAPL1 (BioGRID) [PMID 31685529]; GABARAPL2 (BioGRID) [PMID 31685529]; GEM (IntAct/BioGRID) [PMID 32296183]; GLI1 (BioGRID) [PMID 31527798]; GLIS2 (BioGRID) [PMID 24500717]; GPR137B (IntAct/BioGRID) [PMID 32296183]; GPRASP2 (BioGRID) [PMID 24778252]; HSP90AA1 (BioGRID) [PMID 22939624]; HSP90AB1 (IntAct) [PMID 22939624]; HSPA1A (BioGRID) [PMID 32687490]; HSPA1B (BioGRID) [PMID 32687490]; HSPA4 (BioGRID) [PMID 28052117]; HSPA7 (BioGRID) [PMID 32687490]; ICMT (IntAct/BioGRID) [PMID 32296183]; INF2 (BioGRID) [PMID 33961781]; IQCB1 (IntAct/BioGRID) [PMID 25552655, 28498859]; IRAK1 (BioGRID) [PMID 21903422]; KCNE3 (BioGRID) [PMID 33961781]; KCTD9 (IntAct/BioGRID) [PMID 25416956, 32296183]; KIF14 (BioGRID) [PMID 31586073]; KIF20A (BioGRID) [PMID 31586073].
TRIM32 interacts with KIF23 (BioGRID) [PMID 31586073]; KLHL22 (BioGRID) [PMID 33961781]; KLHL29 (BioGRID) [PMID 33961781]; KRT37 (BioGRID) [PMID 33961781]; KRT38 (BioGRID) [PMID 33961781]; LCN2 (IntAct/BioGRID) [PMID 32296183]; LMBR1L (BioGRID) [PMID 31073040]; LOXL4 (BioGRID) [PMID 33961781]; LURAP1 (BioGRID) [PMID 33961781]; MAP1B (BioGRID) [PMID 35777956]; MAP1LC3A (BioGRID) [PMID 31685529]; MAP1LC3B (BioGRID) [PMID 31685529]; MAP1LC3C (BioGRID) [PMID 31685529]; MCM2 (BioGRID) [PMID 25963833]; MDM2 (BioGRID) [PMID 29295817]; MID2 (BioGRID) [PMID 11331580]; MOB1A (IntAct/BioGRID) [PMID 32296183]; MOSPD2 (IntAct) [PMID 29858488]; MYC (BioGRID) [PMID 29467282]; MYCN (BioGRID) [PMID 25100564]; NDRG2 (BioGRID) [PMID 25701873]; NGB (IntAct/BioGRID) [PMID 28514442, 33961781]; NOTCH1 (IntAct/BioGRID) [PMID 23022380]; NPM1 (BioGRID) [PMID 21984809]; NSUN5P1 (BioGRID) [PMID 33961781].
TRIM32 interacts with NTAQ1 (IntAct/BioGRID) [PMID 32296183]; OTULIN (BioGRID) [PMID 31504727]; P4HA2 (IntAct/BioGRID) [PMID 28514442]; PDE9A (IntAct/BioGRID/HPRD) [PMID 16189514, 19060904, 25416956, 25910212, 26871637, 31515488 and 1 more]; PELI2 (IntAct/BioGRID) [PMID 32296183]; PIAS3 (BioGRID) [PMID 17987106]; PIAS4 (BioGRID) [PMID 16816390]; PIDD1 (BioGRID) [PMID 21415862]; PINK1 (BioGRID) [PMID 31300519]; PLD6 (BioGRID) [PMID 35007762]; PLEKHA4 (BioGRID) [PMID 31091453]; PLEKHG7 (BioGRID) [PMID 33961781]; PML (BioGRID) [PMID 21984809]; PPARD (BioGRID) [PMID 33961781]; PRKN (BioGRID) [PMID 35509820]; PTCD2 (IntAct/BioGRID) [PMID 25416956, 32296183]; PTPN11 (IntAct/BioGRID) [PMID 25416956, 27229929, 31515488]; RAB29 (IntAct/BioGRID) [PMID 32296183]; RABAC1 (IntAct/BioGRID) [PMID 25416956, 25910212, 32296183]; RARA (BioGRID) [PMID 21984809]; RIGI (BioGRID) [PMID 22745133]; RLN1 (BioGRID) [PMID 33961781]; RNF208 (IntAct/BioGRID) [PMID 22493164]; RNF41 (IntAct/BioGRID) [PMID 22493164]; RXRA (BioGRID) [PMID 21984809].
TRIM32 interacts with SCGB1A1 (IntAct/BioGRID) [PMID 21516116, 25416956, 31515488, 32296183]; SDCBP (IntAct/BioGRID) [PMID 25416956, 31515488, 32296183]; SEC23IP (IntAct/BioGRID) [PMID 27173435, 28514442, 33961781]; SEPTIN6 (IntAct/BioGRID) [PMID 26186194, 28514442, 33961781]; SF3B3 (BioGRID) [PMID 33961781]; SFN (IntAct/BioGRID) [PMID 15778465, 23444366]; SLC25A18 (BioGRID) [PMID 33961781]; SOHLH1 (BioGRID) [PMID 33961781]; SQSTM1 (BioGRID) [PMID 31685529, 33545068]; SRPRB (IntAct/BioGRID) [PMID 26186194, 28514442, 33961781]; STAT3 (BioGRID) [PMID 35091679]; STING1 (BioGRID) [PMID 22745133, 35281267]; SULT1C4 (BioGRID) [PMID 33961781]; SYT6 (IntAct/BioGRID) [PMID 25416956, 32296183]; TCEANC (IntAct/BioGRID) [PMID 32296183]; TKT (IntAct/BioGRID) [PMID 28514442, 33961781]; TMEM59 (BioGRID) [PMID 33961781]; TOP1 (BioGRID) [PMID 12549820]; TP53 (BioGRID) [PMID 25146927]; TP73 (BioGRID) [PMID 23828567]; TRAF2 (BioGRID) [PMID 32145086]; TRIM23 (BioGRID) [PMID 11331580]; TRIM27 (IntAct/BioGRID) [PMID 11331580, 22493164]; TRIM5 (IntAct/BioGRID) [PMID 22493164]; TRIM67 (BioGRID) [PMID 36215168].
TRIM32 interacts with TRIM72 (BioGRID) [PMID 25701873]; TRMU (BioGRID) [PMID 33961781]; TRPC4AP (IntAct/BioGRID) [PMID 27173435]; TSPAN3 (BioGRID) [PMID 33961781]; TTC23 (IntAct/BioGRID) [PMID 32296183]; TUBA1A (IntAct) [PMID 27291054]; TUBA1C (IntAct/BioGRID) [PMID 26496610]; TUBB3 (IntAct) [PMID 27291054]; TULP2 (IntAct/BioGRID) [PMID 28514442, 33961781]; UBC (BioGRID) [PMID 23408431, 28190767]; UBE2D1 (BioGRID) [PMID 16816390, 21143188, 22745133, 23408431, 25701873]; UBE2D2 (BioGRID) [PMID 21143188, 23408431, 25701873]; UBE2D3 (BioGRID) [PMID 21143188, 22745133, 23408431, 25701873]; UBE2E1 (BioGRID) [PMID 16816390, 19349376, 21143188, 31028095]; UBE2E2 (BioGRID) [PMID 21143188, 31028095]; UBE2E3 (BioGRID) [PMID 21143188]; UBE2N (IntAct/BioGRID) [PMID 17994549, 19549727, 19690564, 21143188, 27173435, 31123703]; UBE2U (IntAct/BioGRID) [PMID 19549727, 25416956]; UBE2V1 (IntAct/BioGRID) [PMID 19549727, 21143188, 32296183]; UBE2V2 (BioGRID) [PMID 21143188]; UBQLN1 (IntAct/BioGRID/HPRD) [PMID 16189514, 25416956, 32296183]; UBQLN2 (IntAct/BioGRID) [PMID 32296183, 33277362]; UBQLN4 (IntAct/BioGRID/HPRD) [PMID 16713569]; UBXN6 (BioGRID) [PMID 33961781]; ULK1 (BioGRID) [PMID 31123703].
TRIM32 interacts with UPP1 (BioGRID) [PMID 33961781]; VPS11 (IntAct/BioGRID) [PMID 22493164]; XIAP (BioGRID) [PMID 21628460]; YWHAB (IntAct/BioGRID) [PMID 23444366, 24255178]; YWHAE (BioGRID) [PMID 23444366]; YWHAG (BioGRID) [PMID 23444366]; YWHAH (BioGRID) [PMID 23444366, 28052117]; YWHAQ (BioGRID) [PMID 23444366]; YWHAZ (BioGRID) [PMID 23444366]; ZRANB1 (BioGRID) [PMID 35944360].
TRIM32 is in a complex with DTNBP1 (CORUM) [PMID 19349376]; GLIS2 (CORUM) [PMID 24500717].